Organism: Homo sapiens
Source: miEAA, MNDR precursor

microRNAs (2):
- hsa-let-7i
- hsa-mir-146a

microRNA set: Meningitis
